Organism: Homo sapiens
Source: GenCC gene-disease validity submissions

Genes (1):
- IFT80 (intraflagellar transport 80): moderate (autosomal recessive, Ambry Genetics); definitive (autosomal recessive, ClinGen) PMID:17468754 PMID:19648123; strong (autosomal recessive, Labcorp Genetics (formerly Invitae)) PMID:17468754 PMID:19648123; definitive (autosomal recessive, G2P) PMID:17468754; 1 more

Disease: asphyxiating thoracic dystrophy 2
Identifier: MONDO:0012644
